Organism: Macaca mulatta
Source: Gene Ontology annotations
Aspect: biological process
Evidence codes: IEA electronic annotation

Genes annotated directly (1):
- CARTPT (CART prepropeptide): involved in, IEA

GO term: positive regulation of epinephrine secretion
Any process that activates or increases the frequency, rate or extent of the regulated release of epinephrine.
Identifier: GO:0032812
Synonyms: positive regulation of adrenaline secretion; up regulation of epinephrine secretion; up-regulation of epinephrine secretion; upregulation of epinephrine secretion
Parent terms: is a regulation of epinephrine secretion; is a positive regulation of catecholamine secretion
Regulates: positively regulates epinephrine secretion
